Organism: Macaca mulatta
Source: Gene Ontology annotations
Aspect: molecular function
Evidence codes: IEA electronic annotation

Genes annotated directly: enables, IEA (6):
USP22 USP3 BAP1 USP51 USP16 MYSM1

GO term: histone H2A deubiquitinase activity
A histone deubiquitinase that cleaves ubiquitin from a histone H2A protein to which it is conjugated.
Identifier: GO:0140950
Parent terms: is a histone deubiquitinase activity
